# atrial heart septal defect 3

Organism: Saccharomyces cerevisiae S288C
Source: Alliance of Genome Resources disease annotations
Evidence codes: IEA electronic annotation

An atrial heart septal defect type 3 that has material basis in heterozygous mutation in the myosin heavy chain-6 gene (MYH6) on chromosome 14q12.

Associated genes (1):
- MYO1 (myosin 1): implicated via orthology, IEA based on MYH6 (Hsa)

Identifier: DOID:0110108
Synonyms: ASD3; atrial septal defect 3
Parent terms: is a atrial heart septal defect; is a genetic disease
